Organism: Homo sapiens
Source: ChEA3 tissue library, all tissues
Content: genes co-expressed with the factor in samples of this tissue

Co-expressed genes (300):
AKR1B10P1, ABC7-481722F1.1, S100A5, SUCLG1, PFN1P3, GPR19, HSF5, ZNF91, CCNB1IP1, TRIM49B, PPP2R3C, AC007394.3, RP11-62J1.3, PRR13P2, PRMT3, CCDC32, CNOT7, TM2D1, AP000619.5, MAGI2, PFN1P8, ZNF610, ADAD1, RP4-566D2.1, KRT18P55,
ERICH2, MARCHF5, ANKRD30BP2, CS, MAGI3, RP11-517P14.7, AMZ2, TBC1D12, TRIM77, C5orf24, GLRX2, EPM2AIP1, OSBPL9P4, RP11-576N17.3, TNK1, MCM10, FGF9, KAAG1, DNM1P34, PSMD14, SLC60A2, AC027612.3, CCDC47, SCN8A, UBR1,
RAB3GAP1, COMMD3, DDX25, DNM1L, CCNH, CALN1, ZNF559-ZNF177, PXK, DIABLO, PHYHIPL, ZNF736P9Y, RUNDC3B, SIMC1, ABC7-42418200C9.1, RP11-290L7.3, TSPOAP1, WSB2, CDH22, FUNDC1, SWT1, FER, PAIP1, LCORL, RP11-724O16.1, ZSCAN31,
MARCKS, CKS2, XXBAC-B562F10.11, ZFYVE9, SERP1, CTD-2012J19.1, GPRASP3, ZNF292, FEM1B, CLTC, TEX35, MPC1, FABP7P1, SNX27, ZNF658, RLF, SCB-64M4.1, RP11-46A10.6, RMI1, CDCA4P4, TRIP11, DOP1A, PDE8A, ADGRB3, SNX13,
RPS2P44, INTS2, MYO6, CEP97, SUCLA2P3, CLOCK, EXPH5, KCTD6, KALRN, ABRAXAS1, ERLEC1, CH17-260O16.1, PYGO1, RPL17P19, UBA6, CSPP1, FRA10AC1, RP11-829H16.5, HINT1P2, KNOP1P2, XX-CR54.1, ANKRD34A, ZNF37BP, RPL5P4, EEF1B2P5,
RB1CC1, FBXW12, N4BP2, DNM1P51, INTS8, RP11-64D22.1, KRT222, STXBP5, CTA-313A17.2, TMEM106B, RP11-266K4.1, MAP3K4, BEX4, SETD2, MBD4, ZBTB18, PTPN2P2, B4GALT6, TEF, HDAC9, ORC2, SHTN1, ZBTB41, PLAGL1, ARL8B,
RBPJ, RP4-675G8.3, MED13, MMAA, SRPK2, BLZF1, C2orf76, RP11-39E3.5, RP5-1021I20.4, OR7E59P, PABPC1L2A, RP11-65E22.2, LRP1B, OR6W1P, TMEM247, MTX3, SYT16, KIF5B, C12orf60, TMEM132E, ZHX3, ATAD2, ZNF347, ATRX, LCOR,
RAB10, AKAP9, COMMD2, ARHGEF12, AC074141.3, AP000769.1, RPS6KB1, GCC2, SPRING1, RSPRY1, DST, MEF2C, OGA, TFAMP1, PAPOLA, NANOS1, ELAVL2, IBTK, FRY, HOXA7, FDXACB1, TAF1, PRICKLE2, USP30, UNKL,
ZNF17, RPL36P18, DMGDH, ANKS1B, ZNF148, SCAF8, EFR3A, BP-2189O9.2, MAST3, ZNF277, PANK3, PCCA, TASOR2, DDX18P1, PIGK, ARL14EP, CEP350, BCLAF1, LRRC31, ZNF43, RP4-809F4.1, PRELID2, C3orf70, NR5A2, NBN,
LSM11, SLC30A1, ZNF670-ZNF695, MBNL2, RP11-627K11.3, RHOT1, DLG1, GEMIN5, CSDE1, BHLHE22, PEX5, SPAG9, SYT9, LMBRD2, RSBN1, SULT1C2, STAG1, RNF4, EPS15, FRYL, SCARB2, EHBP1, STX12, GS1-531I17.3, NEK1,
TTC3, KARS1P2, VPS50, GALNT1, KTN1, DOCK7, APC, PKN2, RP11-295P9.2, LRIF1, ZBTB11, DENND4C, UNC13C, USP47, CDC42BPA, SCN2A, PGBD2, TWF1, SRP68P3, RUFY2, BLZF2P, FNDC3A, SHLD2, GOLGA4, UNC80,
HSPE1P13, PCNT, MAN1A2, TTLL7, LRRC37A2, PCDHB11, SCD5, STMN1, NF1, ANAPC13, ZNF567, LIMCH1, TDRKH, KIF21A, KATNAL1, HSPA4L, F8, CUL5, RGPD5, KDM1B, SUZ12, KARS1P3, TPRXL, LIG4, SKIC3

Transcription factor: ZHX1 (zinc fingers and homeoboxes 1)
